Set: optic nerve hypoplasia
Species: Mus musculus (genes given as human orthologs)
Database: Harmonizome dataset MPO Gene-Phenotype Associations
Description: Underdevelopment of the optic nerve. (Human Phenotype Ontology, HP_0000609)
Link: http://www.informatics.jax.org/searches/Phat.cgi?id=MP:0006221
Set type: phenotype
Association: gene-phenotype associations from phenotyping studies of knockout mice
Measurement: association by various assays depending on phenotype

Genes (12):
PXDN, PRKAB1, TP53, SMOC1, RPL24, COL4A1, POU4F2, FKRP, GNPAT, KIF14, SOX2, ATOH7
